Voltage-gated potassium channel Kv4.3 (KCND3)
Therapeutic Target Database, successful target

Gene: KCND3
Synonyms: Voltage-gated potassium channel subunit Kv4.3; KCND3
Class: Voltage-gated ion channel
Function: Pore-forming (alpha) subunit of voltage-gated rapidly inactivating A-type potassium channels. May contribute to I(To) current in heart and I(Sa) current in neurons. Channel properties are modulated by interactions with other alpha subunits and with regulatory subunits.

Drugs by highest clinical status
Approved: Sodium bicarbonate (blocker)
Terminated: CDE-5498 (antagonist)
